Organism: Homo sapiens
Source: Human Phenotype Ontology gene annotations

Genes with this phenotype in their diseases (17):
- CDKN2B (cyclin dependent kinase inhibitor 2B): Multiple endocrine neoplasia type 1 (ORPHA:652, very rare)
- SCN2A (sodium voltage-gated channel alpha subunit 2): Genetic epilepsy with febrile seizure plus (ORPHA:36387, occasional)
- SCN9A (sodium voltage-gated channel alpha subunit 9): Genetic epilepsy with febrile seizure plus (ORPHA:36387, occasional)
- DNM1 (dynamin 1): developmental and epileptic encephalopathy, 31A (OMIM:616346, 2/5)
- SCN1A (sodium voltage-gated channel alpha subunit 1): Genetic epilepsy with febrile seizure plus (ORPHA:36387, occasional)
- HCN1 (hyperpolarization activated cyclic nucleotide gated potassium channel 1): Genetic epilepsy with febrile seizure plus (ORPHA:36387, occasional)
- ADGRV1 (adhesion G protein-coupled receptor V1): Genetic epilepsy with febrile seizure plus (ORPHA:36387, occasional)
- CDKN1B (cyclin dependent kinase inhibitor 1B): Multiple endocrine neoplasia type 1 (ORPHA:652, very rare)
- MEN1 (menin 1): Multiple endocrine neoplasia type 1 (ORPHA:652, very rare)
- STX1B (syntaxin 1B): Genetic epilepsy with febrile seizure plus (ORPHA:36387, occasional)
- CPA6 (carboxypeptidase A6): Genetic epilepsy with febrile seizure plus (ORPHA:36387, occasional)
- GABRG2 (gamma-aminobutyric acid type A receptor subunit gamma2): Genetic epilepsy with febrile seizure plus (ORPHA:36387, occasional)
- PRRT2 (proline rich transmembrane protein 2): Genetic epilepsy with febrile seizure plus (ORPHA:36387, occasional)
- GABRD (gamma-aminobutyric acid type A receptor subunit delta): Genetic epilepsy with febrile seizure plus (ORPHA:36387, occasional)
- SLC32A1 (solute carrier family 32 member 1): Genetic epilepsy with febrile seizure plus (ORPHA:36387, occasional)
- SCN1B (sodium voltage-gated channel beta subunit 1): Genetic epilepsy with febrile seizure plus (ORPHA:36387, occasional)
- FGF13 (fibroblast growth factor 13): Genetic epilepsy with febrile seizure plus (ORPHA:36387, occasional)

Phenotype: Atypical absence status epilepticus
Atypical absence status epilepticus is a type of generalized non-convulsive status epilepticus without coma that is semiologically a prolonged atypical absence seizure.
Identifier: HP:0011151
Synonyms: Obtundation status
Parent terms: is a Generalized non-convulsive status epilepticus without coma
